Cytokine Secretion
Homo sapiens, miEAA, TAM Function precursor

microRNAs (2):
hsa-mir-150 hsa-mir-301a
